# MP_INTERRUPTED_AORTA

Organism: Mus musculus
Source: MSigDB 2026.2.Mm, Mammalian Phenotype Ontology

complete discontinuation or blockage in the aorta

Members (43):
Bmpr2, Tab1, Zic3, Tbx1, Mrtfb, Dnah5, Foxc2, Ece1, Ndst1, Lama5, Kif7, Ccdc39, Pax9, Vegfa, Ltbp1, Chd7, Ermp1, Atmin, Cited2, Edn1, Smg9, Tfap2a, Brd2, Nprl3, Drc1,
Tgfb2, Dynll1, Dnah11, Tmem67, Gbx2, Mecom, Matr3, Ssr2, Ripply3, Gata3, Kat6a, Crkl, Flna, Eya1, Foxc1, Ednra, Sema3c, Hoxa1

Exact source: MP:0010544
